# monoatomic ion transmembrane transporter activity

Organism: Arabidopsis thaliana
Source: Gene Ontology annotations
Aspect: molecular function
Further genes annotated only to more specific terms: 458
Evidence codes: IMP mutant phenotype

Enables the transfer of an ion from one side of a membrane to the other.

Genes annotated directly (1):
- GORK (gated outwardly-rectifying K+ channel): enables, IMP PMID:24517091

Identifier: GO:0015075
Synonyms: ion transporter activity
Parent terms: is a transmembrane transporter activity
Child terms with annotated genes: monoatomic ion channel activity (158); monoatomic cation transmembrane transporter activity (419); monoatomic anion transmembrane transporter activity (30); active monoatomic ion transmembrane transporter activity (115)
